Organism: Homo sapiens
Source: Human Phenotype Ontology gene annotations

Genes with this phenotype in their diseases (1):
- TRAPPC12 (trafficking protein particle complex subunit 12): Early-onset progressive encephalopathy-hearing loss-pons hypoplasia-brain atrophy syndrome (ORPHA:500144, frequent)

Phenotype: Hypoplasia of the optic tract
Identifier: HP:0007096
Synonyms: Underdeveloped optic tract
Parent terms: is a Aplasia/Hypoplasia of the optic tract
